Organism: Homo sapiens
Source: DisGeNET, all sources
Class: Disease or Syndrome

Score 0.3 or more (2):
PTGS2, SCD

Score 0.1 to 0.3 (4):
- CTLA4 (cytotoxic T-lymphocyte associated protein 4)
- IL1B (interleukin 1 beta)
- IL6 (interleukin 6)
- TSHR (thyroid stimulating hormone receptor)

Score below 0.1, mostly text-mined (205):
IGF1, IGF1R, TNF, CD40, IFNG, IL1A, MIR146A, CD34, CD40LG, TPO, CXCL8, IL17A, PPARG, TG, MS4A1, IL1RN, IL10, PIK3CB, CCL2, KRT20, CSE1L, CTNND1, NR3C1, ICAM1, CXCL10,
PIK3CA, PIK3CD, PIK3CG, SST, TGFB1, MBTPS1, BCAR1, IL23R, LINC01193, TMX2-CTNND1, PARP1, AHR, BCL2, CASQ1, CD28, CD80, CD44, CDK5, CCN2, FGF2, HLA-A, HLA-DRB1, CCN1, IL2, IL4,
IL5, IL6R, IL12B, IL13, LEP, MMP2, MMP9, NFKB1, SERPINE1, SOAT1, THY1, ADIPOQ, NALF2, IL22, FOXP3, MIR155, ABCF1, ACHE, ACTB, AKT1, ALDH2, AIRE, APRT, ARRB1, AZGP1,
BMP7, CASQ2, CD19, CD86, CD68, CEBPB, CHUK, TPP1, CLN3, CCR6, COX8A, CRABP1, CRP, CTNNB1, CYP1A1, DEFA3, NQO1, DIO2, S1PR1, FGF1, FGFR1, FOS, GABPA, GAPDH, GDF1,
CBLIF, GNAS, GNL1, GSTP1, HAS2, HLA-B, HLA-C, HLA-DOA, HSPA1A, HSPA1B, HSPA4, IGFBP5, IKBKB, IL2RA, IL3, IL7, IL7R, IL15, IL16, IL18, ISG20, ITGAE, LDLR, LTA, LYZ,
MBP, MFAP1, CXCL9, MT-CO2, MTHFR, MYC, MYD88, NEDD9, NFE2L2, NOTCH2, OMG, PDCD1, PIP, PPARA, PRKAA1, PRKAA2, PRKAB1, MAPK1, MAPK3, PTPN12, PTX3, RBP1, RNH1, S100A4, S100A8,
CCL5, CXCL11, SELE, SFRP1, ST8SIA1, SPAM1, SSTR1, SSTR2, STAT1, TIMP1, TIMP2, TLR4, TYRP1, VCAM1, VDR, ZFP36, HMGA2, TNFSF13, IL18R1, ST3GAL5, SPHK1, SOCS3, KNTC1, NAMPT, EBI3,
EFS, TNFSF13B, PPP1R13L, SNED1, ACOT11, PTPN22, TLR7, TNFRSF12A, IL23A, SHC3, TLR9, UACA, MAVS, IL21, IFIH1, BOLL, PRR3, HAVCR2, TSLP, LACRT, RBM45, HT, SERPINA13P, MIR183, MIR21,
MIR27A, MIR27B, MIR96, MTCO2P12, LINC02605

Disease: Thyroid associated opthalmopathies
UMLS: C0339143
